Organism: Homo sapiens
Source: TISSUES (Jensen lab), knowledge channel; confidence from 1 to 5
Aspect: BrendaTissueOBO

Genes annotated directly (2):
- FZR1 (fizzy and cell division cycle 20 related 1): confidence 4, UniProtKB-RC
- ZNF692 (zinc finger protein 692): confidence 4, UniProtKB-RC

Term: parathyroid gland cancer cell
Identifier: BTO:0001781
